corneal endothelial dystrophy
Drosophila melanogaster, Alliance of Genome Resources disease annotations

A corneal dystrophy that affects the corneal endothelium and/or the descemet membrane.

Identifier: DOID:0060443
Synonyms: dystrophy of corneal endothelium; endothelial dystrophy
Parent terms: is a corneal dystrophy
Child terms with annotated genes: Fuchs' endothelial dystrophy (2)
Evidence codes: IEA electronic annotation

Associated genes (1):
- Prx3 (Peroxiredoxin 3): implicated via orthology, IEA based on PRDX3 (Hsa)

Further genes annotated to more specific terms (2):
da zfh1
